Compound: Ropinirole hydrochloride
Species: Homo sapiens
Database: DSigDB
Evidence: approved drug, ChEMBL activity

Targets (1):
- KCNH2 (potassium voltage-gated channel subfamily H member 2): Potency 10000.0 nM
